Organism: Mus musculus
Source: Gene Ontology annotations
Aspect: biological process
Further genes annotated only to more specific terms: 729
Evidence codes: IEA electronic annotation

Genes annotated directly (2):
- Prkn (parkin RBR E3 ubiquitin protein ligase): involved in, IEA
- Rapgef4 (Rap guanine nucleotide exchange factor (GEF) 4): involved in, IEA

GO term: regulation of secretion by cell
Any process that modulates the frequency, rate or extent of secretion by cell.
Identifier: GO:1903530
Synonyms: regulation of cellular secretion
Parent terms: is a regulation of cellular process; is a regulation of secretion
Regulates: regulates secretion by cell
Child terms with annotated genes: regulation of extracellular matrix constituent secretion (10); regulation of glutamate secretion (32); regulation of serotonin secretion (11); regulation of exocytosis (235); regulation of prostaglandin secretion (17); regulation of hormone secretion (349); regulation of neurotransmitter secretion (123); regulation of catecholamine secretion (62); regulation of protein secretion (339); negative regulation of secretion by cell (206); positive regulation of secretion by cell (404); regulation of aspartate secretion (2)
